GO term: spindle assembly involved in female meiosis
Species: Sus scrofa
Database: Gene Ontology annotations
Description: The aggregation, arrangement and bonding together of a set of components to form the spindle during a meiotic cell cycle in females. An example of this is found in Drosophila melanogaster.
Identifier: GO:0007056
Parent terms: is a meiotic spindle assembly; part of female meiotic nuclear division
Child terms with annotated genes: spindle assembly involved in female meiosis I (1)
Aspect: biological process
Evidence codes: IEA electronic annotation

Genes annotated directly: involved in, IEA (4):
DCAF13, SKA2, SKA1, SKA3

Further genes annotated to more specific terms (1):
NDC80
